Organism: Mus musculus
Source: RegNetwork

Targets (1):
- Ighmbp2 (immunoglobulin mu DNA binding protein 2)

Regulator: Zfp161 (zinc finger and BTB domain containing 14)
